# PD166185

Organism: Homo sapiens
Source: Probes & Drugs

Targets (4):
- KCNH2 (potassium voltage-gated channel subfamily H member 2): cellular pActivity 4.0
- MAP4K4 (mitogen-activated protein kinase kinase kinase kinase 4): biochemical pActivity 8.22
- MINK1 (misshapen like kinase 1): biochemical pActivity 8.89
- PDE5A (phosphodiesterase 5A): biochemical pActivity 5.72
